Organism: Mus musculus
Source: Enrichr library ESCAPE
Set type: gene sets from embryonic stem cell studies: binding targets, perturbation responses, interactions and screen hits
Resource: http://www.maayanlab.net/ESCAPE/

Up-regulated or higher (252):
2210008N01RIK, 2210416O15Rik, 2310022B05Rik, 4933404O12Rik, 5730410E19RIK, 9330151L19Rik, AA409316, Abhd14a, Acacb, Acap1, Acsl5, Adprh, AI448196, AI450540, AK122525, Ankle1, Arhgap23, Arhgdig, Arid1b, Arid2, Arl10, Arl8a, AW208599, B4galnt4, B4galt2,
Bad, Bag2, Bahcc1, Bbc3, BC023744, BC024659, BC031853, Bcdin3d, Bcl7a, Bok, Bspry, Bst2, Btbd19, C79127, Ca13, Camk2n2, Cand2, Casp2, Cbx6, Ccdc102a, Ccdc137, Ccnd1, Cd68, Cdk17, Cdk6,
Cebpb, Celsr1, Cers2, Cfhr1, Cgref1, Chac1, Cldn3, Cldn7, Cmtm7, Cnn2, Comtd1, Cryzl1, Ctu1, Cyb561, Dclk2, Def6, Dipk1b, Diras1, Dmrt1, Dnajc22, Dnmbp, Dpys, E2f7, Efemp2, Efs,
Egr1, Elavl4, Eno3, Epdr1, Ergic1, Esrra, F3, Fbxl16, Firre, Fkbp9, Foxred2, Gdf1, Gdf15, Gjb3, Gjb5, Glipr2, Glod5, Gls2, Gne, Gng3, Gnptab, Gpx7, Grb10, Gtsf1l, Gsr,
Hapstr1, Herpud1, Hipk3, Homez, Hpdl, Hsd17b1, Icam4, Igsf23, Il4i1, Inhbe, Inpp5d, Irf2bp2, Itpripl1, Jrk, Kazn, Kctd15, Klf15, Klf7, Klhdc2, Klhl42, Kmt2d, Kmt2e, Kndc1, Lck, Ldha,
Lefty1, Lgalsl, LOC385319, LOC622675, LOC627563, LOC664968, Lockd, Lrfn4, Lrrc8d, Macroh2a3, Map3k12, Mapk12, Mapk3, Mapk8ip2, Marveld2, Med1, Mid1ip1, Mipol1, Mllt11, Mmp23, Mrps2, Msl1, Mt1, Mta3, Mtcl2,
Mtfp1, Mutyh, Mvp, Mxd3, Myb, Naprt, Nbn, Ndufaf3, Neurl2, Nfic, Nfx1, Nkx6-3, Nlrp6, Nme4, Nmt2, Nrbp2, Ntmt1, Nup210, Nupr1, Odf2, Orai3, Parp16, Pate5, Pcbp4, Pdzd4,
Phgdh, Phlda2, Pidd1, Pimreg, Pla2g4b, Plp2, Ppargc1b, Ppfia4, Ppid, Prickle3, Proc, Prps2, Prrt3, Psmb10, Ptbp2, Rai1, Rinl, Rlbp1, Rprd2, Rps6ka4, Rtkn, Rtn2, Sass6, Sbf2, Sfmbt1,
Sfmbt2, Sfrp4, Sfxn1, Sgk2, Shfl, Six5, Slc1a4, Slc25a37, Slc25a39, Slc26a11, Slc38a1, Slc4a7, Slc6a9, Smurf1, Socs2, Spata31d1a, Spats1, Spats2, Stat6, Stc2, Steap1, Steap2, Syde1, Tacc2, TCF1,
Tead2, Tex14, Tfap2c, Tfdp1, Thap3, Thpo, Tmem125, Tor4a, Tpm4, Trib3, Trim35, Trpc2, Uap1l1, Ubl4a, Upk3bl, Vegfb, Vwa3b, Xpot, Zfp110, Zfp266, Zfp369, Zfp473, Zfp64, Zfp647, Zfp704,
Zfp783, Zfp82

Down-regulated or lower (718):
Spink2, A530040E14Rik, Prss46, Flrt2, Thy1, Klk1b27, Slc25a31, Robo4, Slc27a2, Ung, Rab3b, Ero1b, Slc22a30, Cibar2, Mylip, Nelfa, Sftpd, Tchh, Klk1, Nefm, Pdzrn3, Unc45b, Crct1, LOC665756, BC061237,
Pramel48, Rasgef1b, AF067063, Dnah12, Speer5-ps1, Klk1b5, Sycp1, H1f2, Alox12e, Pts, Stk31, Ksr1, Zfp217, Tesc, Adamts8, Or8g34, Them4, Id4, Irgm1, Pramel7, Ctsh, Sp140l1, Kctd12, Srd5a2, Abra,
Ripor1, Pigl, Calcoco2, LOC666185, Grp, Bin1, Kcna1, Ackr5, Glcci1, C030046M01Rik, Slc6a8, Sox17, Pramel52-ps, Foxo6, Adamts15, Pde10a, Ccdc70, Hoxb2, Lin7a, Dennd4c, Tax1bp3, Csrnp3, Glul, Ssu2, Grem1,
Trem2, Pramel6, Rdh1, Ltb, Pip4k2a, Kcne2, Rasgef1c, Hspa1a, Fgf15, Hmgn3, Ipmk, Exoc3l, Asprv1, Cul5, LOC435616, Crtac1, Dock10, Setd6, Plcb1, AU018829, Tbx21, Tmed3, Pcsk5, Ttll7, Ttc39c,
LOC625251, Marchf3, Gulo, Trmt9b, Nts, Cd74, Smoc2, Nsg2, Clca1, Krtap31-1, Cd96, Pla2g4e, Msln, Rxrg, Sh3kbp1, Agbl3, Tmem132d, Usp17lc, Ebf1, Chrm3, Ceacam10, Krt13, Speer4cos, Marchf1, Msx2,
Muc4, LOC666415, BC051244, H2-D1, Krtap5-4, Adamts5, Adamts1, Tmem130, RBMY1A1, Tns1, Cdh4, 1700052K11Rik, LOC671950, Zswim6, Spic, Hsbp1, Ccpg1, AI427515, Entrep1, Oca2, Arhgef9, Lmbr1l, Cpm, Tsga8, Spa17, Zfp296,
Grm5, Rfxap, Mmd2, Efhb, Mgll, Tmeff2, Igfbp7, H60a, Fbp1, 9330159F19Rik, Tex101, Ift70b, Aldh1a2, Srgn, Dydc2, Cpne4, Sdc2, Defa29, Ptprz1, Stfa1, Hal, H2-Q10, Ube2dnl2, Map2, Slc6a13,
Or8b57, Tent5b, Strip2, LOC434459, Rexo1, Eaf2, Cldn5, 2410039M03Rik, BC029169, Neto2, Cypt3, Sdhaf3, Duxbl1, Platr26, Rgs16, H2-Q1, BC026682, Sparc, Cfap206, Zfp560, Plbd1, 2410137M14Rik, Apol7a, Pgm5, Tent5c,
C230098O21Rik, Eif1a, Tex19.2, Cyp2r1, Echdc3, Glrx2, Fxyd4, C2cd4b, Oas1e, Lhpp, Krt71, DBC1, Pcdh17, Duoxa2, Xlr, Myl4, Gsdma, Meox2, Cypt2, Nefl, Tcstv1a, Rcsd1, Sp110, H4c9, Cers4,
Pbp2, Tpo, MGC58177, MGC107533, Crym, Fbxo33, Cyp2a4, Cubn, Nxnl2, Plac8, Capn3, Tgm3, Gata2, Sema7a, Dcn, S100a14, Lhx6, 1700013H16Rik, St3gal1, Cfap45, Serpinb1a, H2-D4, Colgalt2, Terc, B930095G15Rik,
Lgals4, Nptx2, Ddr2, Alox15, Sp4, Apobec2, Prss12, Cfap52, Calm4, Id3, Tspan1, Lmx1a, Uap1, Tgfbi, LOC624633, Prxl2a, Edn2, Or5g27, Card11, Cidea, Adcy2, Zfp51, Fbxo15, LOC625240, BC051019,
Mgst2, 2210409E12Rik, Smurf2, MGC58426, Wfdc15a, BC003993, Ninj2, Exoc3l2, H2-T23, 1700018B24Rik, Unc93a, LOC436089, LOC629147, Cd163, Scamp1, LOC676243, Smim48, Lrrn1, Foxa2, LOC669759, LOC545342, LHFP, Tmem260, Mras, Morn5,
Bicc1, Krt23, Rhbdl2, Dmrt2, Lrrk2, Fgf5, Ulk4, LOC434689, Capn6, Gpd1, Calb1, Hoxa11, Nat8f4, Dcc, BC032203, Igh-VJ558, Cox8c, Zcchc12, Ube2ql1, 1700084M14Rik, Ecm2, Or1e1, Pigt, Antxr1, Naalad2,
Snai1, Dync1i1, Mrgprb1, Ldaf1, Ripk3, Nrp1, Septin4, BB114266, Slc51a, 1700049E17Rik1, RP23-289L21.1, Nfam1, Tdrd9, Calm5, Dock9, Mcm9, LOC622665, Or10a5, Stra8, 5031425E22Rik, Lmo4, BC061212, H2bw2, Cyp2a5, 2410018L13Rik,
Rigi, 5031410I06Rik, Pcolce2, Evx1, Stox1, Dnase1, Zfp451, LOC435337, Foxd1, Plcl1, Enpp1, Mfsd2a, BC017133, Fthl17e, Fam171b, Myo18b, Pou4f3, Tuft1, Dio3, Sqor, Cst7, Chst8, Cyp2s1, Upb1, Myh4,
C3, Lhx5, Or1p1c, Uhrf2, Mgat4c, Ppbp, Tmem41b, 1700057H21Rik, H2bc4, Inpp4b, Dema1, Ino80, Casp4, Ppp1r2-ps7, Tcstv3, BC031593, Pcdh8, Zfp352, Apcdd1, Rnf20, Pramel39-ps, Susd3, Ugt1a6b, Cfh, 1700030C10Rik,
Pllp, Il1r2, Cemip, Ddit4l, Prkch, Dusp10, Slc6a12, Rit2, Pcdh10, Cebpa, Sycp1-ps1, Lonp2, Efhd1, Fcgr3, Dpm1, Oas1f, Ropn1l, Mreg, Kdr, Pgcka1, Stom, Serpinb1b, Psap, LOC671969, Lhx9,
Vstm5, Pnp, Ier5, Glrx, Igf2, Syce1, Zcwpw1, Cited4, 4930486L24Rik, LOC433016, Slc32a1, Adh7, Phactr1, D330037H05RIK, ABP1, Calca, Slc35f1, Secisbp2l, P4ha2, Epop, Eif5b, Adgrl3, Prnp, St8sia4, Pcnx2,
E330037M01Rik, Id2, Spaca1, Usp17lb, Cab39, Gtf2b, Qpct, Spdye4a, Zfp950, Laptm5, Ngfr, Tgs1, Hoxd13, 1700018F24Rik, Limch1, Cdkn1c, Vax2, Gsta2, C130073F10Rik, Zfp516, Aqp3, Cfap161, Syne2, Abcc3, Magel2,
Plekhs1, Akr1c18, Oas1d, Dgat2, Ifng, Gclc, Fstl5, Hoxa13, Aspa, Atpsckmt, Ryr3, LOC56628, Speer8-ps1, Arx, Isoc2b, Spz1, LOC544881, Krtap6-5, 1700010D01Rik, Zfp983, Klk1b3, A430060F13Rik, Ubash3b, Ric3, LOC619649,
Ccl3, 1700048B10Rik, Rasl11b, AI449441, Pdgfrl, Arl4d, Dnajb9, Ptprb, Stfa2l1, Chga, Pitx1, Ott, Mafb, Porcn, Tcim, Timp3, Col1a1, Wt1, Gzmn, Tram1l1, Mcm8, Myot, Dhh, Ppp1r3d, Eef1d,
BC057022, Sdk1, AA986860, Teddm3, LOC666048, Ercc4, Krtap4-13, Tnnt2, Slc26a2, Zic1, Insc, Tppp3, Vmn1r227, Pou3f1, Tacr3, Tmprss11d, Slc23a3, 0610005C13Rik, Fgf1, Rgs2, Ckmt1, Gatd3a, Oas1a, Anxa10, Ndrg1,
Chst1, Arg2, Nub1, Nat2, Mlf1, Pou3f3, Usp17la, Cep57l1, Pdlim3, Raph1, Shf, Pglyrp1, Lrrn2, Zpbp2, Muc17, Pmaip1, Spty2d1, Galnt10, Ankrd22, Hdc, Defb13, Frzb, Guca1a, Oaz2, Dll1,
Rimklb, Nat8f2, Fam181b, MGL1, Or1e30, Aplp2, Abca14, Bhmt2, Tmsb15l, Nags, E130202H07Rik, Elavl3, Defa-rs2, Tbc1d12, Slc1a1, Sult1e1, Vmn1r58, Os9, LOC545136, Nlrp4c, Dgkk, Nufip2, Npy, Spesp1, Nmnat3,
Slfnlnc, Erg, 1810062G17Rik, Sox9, Abtb2, Nkrf, Cpb2, Selenop, Pemt, Rnd1, Rarres1, Speer6-ps1, Sp140l2, B3galt5, Ddhd1, Usp48, Gtf2a1l, Robo3, H2-Q7, BC035295, Fxyd5, Ctr9, Gabarapl2, Pdzd2, Il1rl1,
Spdye4b, Lrrn4, Abhd3, Col5a3, Tmem64, MRG1, Snx5, Tdpoz1, Atf2, Ceacam19, Penk, Uox, Lonrf3, Cited1, Stk35, C87414, LOC625424, Nherf1, Tle6, Lef1, Hspb3, Popdc3, Akr1c14, Dazl, Dmgdh,
Tfcp2, Asgr2, Gabra1, Arhgef26, Coch, Dkk1, Tmem178, Csf2rb, Dnajb6, Or6c217, Myo1e, LOC627520, Zscan4c, Cacna1s, Itpr2, Marveld1, Tsen2, LOC433637, Hs3st1, Vcam1, 9630003H22Rik, Ascc3, Arl13b, LOC667335, Barx1,
Phactr3, Tspan18, Msantd5f1, Akr1b8, Gtsf1, Dmkn, Aass, Tusc1, Anxa2, Or2y13, Dst, Tmc5, Lgals6, Speer4d, Bfsp2, Pax1, Ap1s2, Krtap5-1, Rassf4, Myo5b, Or10al4, A2m, Ctsc, Dpf3, Asb12,
4930579C12Rik, Rhbdl3, Smpd3, Or8b35, Adipoq, Bhlhe23, Oas3, LOC666699, Deup1, Prnd, Chst7, 2810416G20Rik, Rassf9, Thsd1, Clu, Iqcf5, Resf1

Set: EP400-22196727
Study: PMID:22196727
